IRF2BP1
Homo sapiens, miEAA, miRTarBase mature

microRNAs (2):
- hsa-miR-142-3p
- hsa-miR-744-5p
